# Cerebrumthalamus

Organism: Rattus norvegicus
Source: miEAA, Published expressed tissue mature

microRNAs (277):
rno-miR-328a-3p, rno-miR-15b-5p, rno-miR-92a-3p, rno-miR-153-3p, rno-miR-136-3p, rno-miR-409a-5p, rno-miR-181b-5p, rno-miR-758-3p, rno-miR-22-3p, rno-miR-212-3p, rno-miR-138-5p, rno-miR-329-3p, rno-miR-494-3p, rno-miR-22-5p, rno-miR-448-5p, rno-miR-873-5p, rno-miR-543-3p, rno-miR-377-3p, rno-miR-125a-3p, rno-miR-337-5p, rno-miR-140-3p, rno-let-7b-3p, rno-miR-27a-3p, rno-miR-219a-5p, rno-miR-25-3p,
rno-miR-487b-3p, rno-miR-760-3p, rno-miR-20b-5p, rno-miR-450a-5p, rno-miR-29a-3p, rno-miR-99a-3p, rno-miR-125b-5p, rno-miR-331-3p, rno-miR-3085, rno-miR-139-5p, rno-miR-543-5p, rno-miR-7a-1-3p, rno-miR-137-3p, rno-miR-375-3p, rno-miR-542-5p, rno-miR-3544, rno-miR-376b-5p, rno-miR-186-5p, rno-miR-341, rno-miR-338-3p, rno-miR-324-5p, rno-miR-652-5p, rno-miR-421-3p, rno-miR-652-3p, rno-miR-764-5p,
rno-miR-151-5p, rno-miR-1-5p, rno-miR-383-5p, rno-miR-138-2-3p, rno-miR-34c-5p, rno-miR-376b-3p, rno-miR-7a-2-3p, rno-miR-344b-3p, rno-miR-96-5p, rno-miR-26a-5p, rno-miR-33-5p, rno-miR-484, rno-miR-7a-5p, rno-miR-137-5p, rno-miR-541-5p, rno-miR-31a-5p, rno-miR-29a-5p, rno-miR-376a-3p, rno-miR-99b-5p, rno-miR-93-5p, rno-miR-326-3p, rno-miR-9a-5p, rno-miR-200c-3p, rno-miR-154-5p, rno-miR-592,
rno-miR-667-3p, rno-miR-134-5p, rno-miR-455-3p, rno-miR-338-5p, rno-miR-466b-2-3p, rno-miR-181a-5p, rno-miR-150-5p, rno-miR-664-2-5p, rno-miR-490-3p, rno-miR-133b-3p, rno-miR-126a-3p, rno-miR-200b-3p, rno-miR-17-5p, rno-miR-190a-5p, rno-miR-3549, rno-miR-135b-5p, rno-miR-345-5p, rno-miR-181c-5p, rno-miR-200a-3p, rno-miR-330-3p, rno-miR-381-3p, rno-miR-872-5p, rno-miR-7b, rno-miR-505-5p, rno-miR-433-5p,
rno-miR-344b-5p, rno-miR-296-5p, rno-miR-222-3p, rno-miR-653-5p, rno-miR-192-5p, rno-miR-434-3p, rno-miR-136-5p, rno-miR-30a-5p, rno-miR-130a-3p, rno-miR-298-5p, rno-miR-129-1-3p, rno-miR-495, rno-miR-218a-5p, rno-miR-214-3p, rno-miR-132-3p, rno-miR-139-3p, rno-miR-369-3p, rno-miR-361-5p, rno-miR-431, rno-miR-194-5p, rno-let-7d-3p, rno-miR-30c-2-3p, rno-let-7d, rno-miR-129-2-3p, rno-miR-101a-3p,
rno-miR-347, rno-miR-135a-5p, rno-miR-30c-5p, rno-miR-129-5p, rno-miR-488-3p, rno-miR-764-3p, rno-miR-219a-2-3p, rno-miR-1224, rno-miR-429, rno-miR-101b-3p, rno-miR-2985, rno-miR-9a-3p, rno-miR-299a-5p, rno-let-7i, rno-miR-497-5p, rno-miR-154-3p, rno-miR-483-3p, rno-miR-20a-5p, rno-let-7e, rno-miR-672-5p, rno-miR-34b-3p, rno-miR-10a-5p, rno-miR-3573-3p, rno-miR-300-3p, rno-miR-342-5p,
rno-miR-378a-3p, rno-let-7a-1-3p, rno-let-7a-5p, rno-miR-382-5p, rno-miR-181d-5p, rno-miR-500-3p, rno-miR-664-3p, rno-miR-23a-3p, rno-miR-320-3p, rno-miR-100-5p, rno-miR-181a-1-3p, rno-miR-24-3p, rno-miR-376a-5p, rno-miR-30e-3p, rno-miR-376c-3p, rno-miR-16-5p, rno-miR-30e-5p, rno-miR-340-3p, rno-miR-323-3p, rno-miR-128-3p, rno-miR-140-5p, rno-miR-382-3p, rno-miR-204-5p, rno-miR-26b-5p, rno-miR-146b-5p,
rno-miR-21-5p, rno-miR-146a-5p, rno-miR-352, rno-miR-301a-3p, rno-miR-223-3p, rno-miR-152-3p, rno-miR-300-5p, rno-miR-379-3p, rno-miR-127-5p, rno-miR-539-5p, rno-miR-411-5p, rno-miR-874-3p, rno-miR-28-5p, rno-miR-199a-3p, rno-miR-380-3p, rno-miR-532-5p, rno-miR-425-5p, rno-miR-702-3p, rno-miR-221-3p, rno-miR-411-3p, rno-miR-466b-3p, rno-miR-674-3p, rno-miR-665, rno-miR-145-5p, rno-let-7c-5p,
rno-miR-344a-3p, rno-miR-92b-3p, rno-miR-148b-3p, rno-miR-370-3p, rno-miR-378a-5p, rno-miR-195-5p, rno-miR-126a-5p, rno-miR-103-3p, rno-miR-124-3p, rno-miR-598-3p, rno-miR-199a-5p, rno-miR-489-3p, rno-miR-19a-3p, rno-miR-107-3p, rno-miR-193a-3p, rno-miR-1949, rno-miR-410-3p, rno-miR-30b-5p, rno-miR-369-5p, rno-miR-27b-3p, rno-miR-582-5p, rno-miR-23b-3p, rno-miR-106b-5p, rno-miR-448-3p, rno-miR-379-5p,
rno-miR-143-3p, rno-miR-328b-3p, rno-miR-384-5p, rno-miR-433-3p, rno-let-7f-5p, rno-let-7b, rno-miR-496-3p, rno-miR-532-3p, rno-miR-34a-5p, rno-miR-30d-5p, rno-miR-1188-3p, rno-miR-29b-3p, rno-miR-485-5p, rno-miR-582-3p, rno-miR-98-5p, rno-miR-3588, rno-miR-3584-5p, rno-miR-499-5p, rno-miR-466b-5p, rno-miR-125a-5p, rno-miR-423-5p, rno-miR-362-3p, rno-miR-1-3p, rno-miR-34b-5p, rno-miR-185-5p,
rno-miR-770-3p, rno-miR-24-2-5p, rno-miR-210-3p, rno-miR-19b-3p, rno-miR-325-3p, rno-miR-322-3p, rno-miR-551b-3p, rno-miR-142-3p, rno-miR-384-3p, rno-miR-29c-5p, rno-miR-324-3p, rno-miR-490-5p, rno-miR-30a-3p, rno-miR-335, rno-miR-342-3p, rno-miR-409a-3p, rno-miR-365-3p, rno-miR-191a-3p, rno-miR-434-5p, rno-miR-337-3p, rno-miR-99a-5p, rno-miR-29c-3p, rno-miR-127-3p, rno-miR-322-5p, rno-miR-542-3p,
rno-miR-505-3p, rno-miR-340-5p
